Disease: hereditary ataxia
Species: Saccharomyces cerevisiae S288C
Database: Alliance of Genome Resources disease annotations
Description: A neurodegenerative disease that is characterized by slowly progressive incoordination of gait and often associated with poor coordination of hands, speech, and eye movements.
Identifier: DOID:0050951
Synonyms: hereditary ataxias
Parent terms: is a neurodegenerative disease; is a Ataxia
Child terms with annotated genes: cerebellar ataxia (65); spastic ataxia (7); X-linked hereditary ataxia (1); episodic ataxia (1)
Evidence codes: IEA electronic annotation; IMP mutant phenotype; ISS sequence or structural similarity

Associated genes (4):
- ATG5 (Atg5p): implicated via orthology, IEA based on ATG5 (Hsa), Atg5 (Dme)
- CCH1 (calcium channel protein CCH1): implicated via orthology, IEA based on cac (Dme)
- CEX1 (COPI-interacting protein CEX1): implicated via orthology, IEA based on Scyl1 (Mmu)
- CYM1 (pitrilysin family metalloprotease): implicated, IMP PMID:29764912; ISS based on PITRM1 (Hsa) PMID:29764912

Further genes annotated to more specific terms (67):
- HDA1 (histone deacetylase HDA1)
- ATG7 (Atg7p)
- MDM1 (Mdm1p)
- TSA2 (thioredoxin peroxidase TSA2)
- ENV9 (Env9p)
- SSA4 (Hsp70 family chaperone SSA4)
- SEC4 (Rab family GTPase SEC4)
- DRN1 (Drn1p)
- CTR86 (Ctr86p)
- COQ4 (ubiquinone biosynthesis protein COQ4)
- RET1 (DNA-directed RNA polymerase III core subunit RET1)
- SNC1 (SNAP receptor SNC1)
- ELO2 (fatty acid elongase ELO2)
- EFT1 (elongation factor 2)
- TDP1 (tyrosyl-DNA phosphodiesterase 1)
- PBP1 (Pbp1p)
- TPP1 (polynucleotide 3'-phosphatase)
- MIP1 (DNA-directed DNA polymerase gamma MIP1)
- POL30 (proliferating cell nuclear antigen)
- DML1 (Dml1p)
- TSA1 (thioredoxin peroxidase TSA1)
- YTA12 (m-AAA protease subunit YTA12)
- VPS13 (membrane morphogenesis protein VPS13)
- GFA1 (glutamine--fructose-6-phosphate transaminase (isomerizing) GFA1)
- IST2 (Ist2p)
- MDJ2 (Mdj2p)
- SPT15 (TATA-binding protein)
- SSA1 (Hsp70 family ATPase SSA1)
- TOP1 (DNA topoisomerase 1)
- ALA1 (alanine--tRNA ligase)
- TUB2 (beta-tubulin)
- HNT3 (DNA 5'-adenosine monophosphate hydrolase)
- EFT2 (elongation factor 2)
- COQ8 (protein kinase COQ8)
- CDC55 (protein phosphatase 2A regulatory subunit CDC55)
- NTE1 (lysophospholipase)
- TAH1 (Tah1p)
- RFC1 (replication factor C subunit 1)
- NOP56 (snoRNP complex protein NOP56)
- MRE11 (MRX complex nuclease subunit)
- ELO3 (fatty acid elongase ELO3)
- KRS1 (lysine--tRNA ligase KRS1)
- TUB3 (alpha-tubulin TUB3)
- TEL1 (DNA-binding protein kinase TEL1)
- SGF73 (deubiquitination module subunit SGF73)
- YMR085W (uncharacterized protein)
- ATP6 (F1F0 ATP synthase subunit a)
- SIL1 (Sil1p)
- THG1 (tRNA guanylyltransferase)
- BRF1 (transcription factor TFIIIB subunit BRF1)
- YMR084W (putative glutamine--fructose-6-phosphate transaminase)
- VPS30 (beclin 1)
- SEN1 (DNA/RNA helicase SEN1)
- SSA3 (Hsp70 family ATPase SSA3)
- PUF3 (mRNA-binding protein PUF3)
- TUB1 (alpha-tubulin TUB1)
- PKC1 (protein kinase C)
- PMC1 (calcium-transporting ATPase PMC1)
- VPS41 (Vps41p)
- MAS2 (mitochondrial-processing protease subunit alpha)
- AFG3 (AAA family ATPase AFG3)
- MEC1 (protein kinase MEC1)
- MSM1 (methionine--tRNA ligase MSM1)
- YFH1 (ferroxidase)
- SSA2 (Hsp70 family chaperone SSA2)
- DRS2 (aminophospholipid-translocating P4-type ATPase DRS2)
- PAM18 (Pam18p)
